Organism: Homo sapiens
Source: Enrichr library Rare Diseases GeneRIF ARCHS4 Predictions
Set type: genes associated with a disease
Resource: https://www.ncbi.nlm.nih.gov/gene/about-generif

Genes (200):
CD40, TYMP, SUN2, SIRPA, LGALS9, PARP10, FGR, OGFR, EMILIN2, NBEAL2, SQOR, ADGRE5, ADGRE2, IRF5, ANXA11, PRKCD, GPSM3, ARHGAP45, STX11, TLR8, ELF4, TFEB, LILRB1, CTSS, NFKB2,
PIK3R5, ADAM8, GAK, ICAM1, NINJ1, ACSL1, TGFB1, GRK2, CEBPB, VASP, ARHGEF11, THEMIS2, IFNGR2, GMIP, LAPTM5, SECTM1, CCR5, PTPN6, USF2, OAS1, TYK2, AMPD3, IRF1, CASP5, MINK1,
NOD2, PPP1R9B, PTAFR, SLAMF7, NADK, TRIM25, IRF9, TBC1D2B, LITAF, ADORA2A, CCR1, NCF1C, ALOX5, ZNFX1, PACS1, BCL3, UNC93B1, ISY1-RAB43, AP5B1, PIK3AP1, EFHD2, EHBP1L1, CYTH4, HLA-E, TNFRSF14,
MX2, CYTH1, CRTC2, MGAT1, ARAP1, ITGAX, CD68, IL4R, TLR2, SRC, GBP2, APOL6, KLF13, SLC15A3, ARHGEF2, PILRA, RNF19B, RASSF5, STAT6, RHOG, MYO9B, PARP12, TMEM127, WIPF1, MVP,
RAPGEF1, HCK, LRP10, LCP2, ZNF710, VAV1, SBNO2, APOBR, NCF1, FCGRT, PSAP, ARRB2, IRF7, NCF1B, ARHGAP27, TCIRG1, PPP1R18, TNIP1, PARP14, LYN, FBRS, CTSH, EHD1, GRINA, CD274,
CTSZ, RPS6KA1, HLA-DRB1, MSC, STK40, NFKBIE, TRAF1, DOCK2, FMNL1, LILRB4, CD4, SUSD6, TNFAIP2, PLEKHM2, RAB35, OSCAR, SLC43A2, NCF2, TOM1, RELB, LSP1, HCLS1, PFKFB3, WAS, PLEKHO1,
PTPRJ, CD53, MYO1G, MAPKAPK2, SIGLEC1, GRN, OAS2, LILRB3, NLRC5, MX1, HELZ2, SIGLEC9, TNFRSF1B, TAP1, DHX58, CORO1A, ABR, LILRB2, IL10RA, CHMP4B, SH3BP1, PIM3, SMAP2, MAN2B1, HLA-A,
NFKB1, PTK2B, TICAM1, ELL, RIN3, MLLT6, AQP9, LCP1, SPI1, RFTN1, CSF2RB, N4BP1, ZC3H12A, GNAI2, TEP1, GPR132, GRAMD1A, OGFRL1, PLEKHO2, HLA-B, ARHGAP30, IL17RA, CSK, TLN1, NCKAP1L

Gene set: Lymphomatous thyroiditis
